adherens junction organization
Danio rerio, Gene Ontology annotations

A process that is carried out at the cellular level which results in the assembly, arrangement of constituent parts, or disassembly of an adherens junction. An adherens junction is a cell-cell junction composed of the epithelial cadherin-catenin complex at which the cytoplasmic face of the plasma membrane is attached to actin filaments.

Identifier: GO:0034332
Synonyms: adherens junction organisation
Parent terms: is a cell-cell junction organization
Child terms with annotated genes: adherens junction assembly (1); adherens junction maintenance (9)
Aspect: biological process
Evidence codes: IBA biological aspect of ancestor; IEA electronic annotation; IMP mutant phenotype

Genes annotated directly (6):
- cdh1 (cadherin 1, type 1, E-cadherin (epithelial)): involved in, IBA; IEA
- cdh15 (cadherin 15, type 1, M-cadherin (myotubule)): involved in, IBA; IEA
- cdh2 (cadherin 2, type 1, N-cadherin (neuronal)): acts upstream of or within, IMP PMID:23293289 | involved in, IBA; IEA
- cdh28 (cadherin 28): involved in, IBA; IEA
- cldn7b (claudin 7b): acts upstream of or within, IMP PMID:28834538
- prkci (protein kinase C, iota): acts upstream of or within, IMP PMID:11591316

Genes annotated directly: involved in, IBA (11):
cdhr5b, cdh26.1, cdh24b, cdh24a, cdh8, cdh5, cdh12a, cdh12b, cdh7a, cdhr5-rs, cdhr5a

Genes annotated directly: involved in, IEA (6):
cdh13 cdh30 cdh31 si:busm1-71b9.3 si:dkey-30c15.12 zmp:0000000625

Further genes annotated to more specific terms (8):
- afdnb (afadin, adherens junction formation factor b)
- ctnna1 (catenin alpha 1)
- fyna (FYN proto-oncogene, Src family tyrosine kinase a)
- inavaa (innate immunity activator a)
- jupa (junction plakoglobin a)
- plekha7a (pleckstrin homology domain containing A7a)
- yes1 (YES proto-oncogene 1, Src family tyrosine kinase)
- znf703 (zinc finger protein 703)
